# RS411

Organism: Homo sapiens
Source: Harmonizome dataset CCLE Cell Line Gene CNV Profiles
Set type: cell line
Association: gene-cell line associations by copy number variation of gene across cell lines
Measurement: copy number variation by microarray

Human B cell precursor leukemia cell line; established from the bone marrow of a 32-year-old woman with acute lymphoblastic leukemia (ALL L2) in first relapse. (BRENDA Tissue and Enzyme Source Ontology, BTO_0004505)

High copy number (12):
- LPAR6 (lysophosphatidic acid receptor 6)
- SGMS1 (sphingomyelin synthase 1)
- RB1 (RB transcriptional corepressor 1)
- ZBTB46 (zinc finger and BTB domain containing 46)
- TANC2 (tetratricopeptide repeat, ankyrin repeat and coiled-coil containing 2)
- RASGEF1B (RasGEF domain family member 1B)
- CPA6 (carboxypeptidase A6)
- BICD1 (BICD cargo adaptor 1)
- COL18A1 (collagen type XVIII alpha 1 chain)
- KANK1 (KN motif and ankyrin repeat domains 1)
- ARHGAP11A (Rho GTPase activating protein 11A)
- HBS1L (HBS1 like translational GTPase)

Low copy number (386):
FKBP9P1, NUPR2, CHCHD2, PHKG1, CCT6A, SNORA15, PSPH, SUMF2, DKFZp434L192, LOC650226, MRPS17, ZNF713, NIPSNAP2, CPAMD8, EOGT, SEC61G, SEPTIN14, EGFR-AS1, CDC14C, VOPP1, TIMM23, IPPK, CFAP144P1, POU6F2-AS1, RASA4CP,
SPDYE1, PSMA2, MRPL32, C7orf25, MRPS24, MIR3943, LOC100506895, BLVRA, VSTM2A-OT1, VSTM2A, LINC00957, UBE2D4, POLR2J4, OGDH, POLD2, MIR4649, AEBP1, GCK, YKT6, POLM, MYL7, PGAM2, DBNL, PPIA, TMED4,
DDX56, H2AZ2, MIR4657, CAMK2B, NUDCD3, YAE1, LOC646999, RALA, LINC00265, INHBA, HUS1, SUN3, C7orf57, PKD1L1-AS1, UPP1, LINC00525, LINC02902, URGCP, URGCP-MRPS24, VPS41, LSM5, LOC100130673, RP9, NT5C3A, LINC00997,
MIR550A2, MIR550B2, ZNRF2P1, RP9P, KBTBD2, FKBP9, GPR141, MIR1200, SFRP4, EPDR1, STARD3NL, AOAH-IT1, SNORA9, SNHG15, PURB, MYO1G, SNORA5C, SNORA5A, SNORA5B, NACAD, RAMP3, RNY5, SEPTIN7P2, ADCY1, IGFBP3,
IGFBP1, NPC1L1, ZMIZ2, COA1, MPLKIP, AQP1, LOC401320, GARS1, CRHR2, MIR550B1, MIR550A1, GGCT, INMT, ZNRF2, DKFZP586I1420, CBX3, HNRNPA2B1, NFE2L3, LOC401324, RPS2P32, MALSU1, GPNMB, TOMM7, SNORD93, NUP42,
IL6, LOC100506178, INHBA-AS1, TNS3, MTURN, FKBP14, HOXA1, LINC02860, HOXA2, HOXA9, HOXA10, HOXA10-HOXA9, HOXA6, HOXA-AS3, HOXA5, HOXA10-AS, HOXA4, HOXA3, HOXA7, HOTAIRM1, MIR196B, SKAP2, PRR15, SNX10, TRIL,
MIR550A3, HERPUD2, ZNF490, EEPD1, LANCL2, DPY19L1P1, NME8, AOAH, MATCAP2, LINC01446, POM121L12, FASTKD4, CCM2, KIAA0087, HPVC1, ELP4, EGFR, MIR148A, INMT-MINDY4, MINDY4, NOD1, DPY19L1, TBX20, CCDC126, FAM221A,
CLK2P1, HYCC1, FERD3L, TWIST1, ZNF14, IGF2BP3, PLEKHA8, WIPF3, TMEM196, POLR1F, MIR3146, LOC100506497, ZNRF2P2, DPY19L2P3, NEUROD6, DDC-AS1, OCM, RNF216-IT1, ANLN, AVL9, NPVF, ZDHHC4, ZNF853, INTS15, CYCS,
PRPS1L1, ACTB, FSCN1, MIR589, FBXL18, RPL23P8, FIGNL1, GRID2IP, FAM220A, KDELR2, RAC1, SP4, PMS2CL, GHRHR, TRA2A, AIMP2, USP42, STK31, GSDME, PALS2, ITPRID1, DPY19L2P1, PPP1R17, RNF216, MLLT3,
EIF2AK1, SCRN1, SP8, COXFA4, PER3P1, JAZF1-AS1, LOC441204, C1GALT1, WIPI2, RNF216P1, RBAKDN, RBAK, RBAK-RBAKDN, HOXA13, HOXA11-AS, HOTTIP, HOXA11, EVX1, VWC2, TAX1BP1, ZNF12, PMS2, KLHL7-DT, ADCYAP1R1, DAGLB,
OSBPL3, TMEM106B, NPY, KLHL7, HLA-DRB5, RPA3, PKD1L1, CPVL, BMPER, CDK13, AGR2, SLC29A4, ANKMY2, SOSTDC1, AGR3, ARL4A, CYTH3, MIR4648, BRAT1, LFNG, AMZ1, MACC1-AS1, MACC1, AHR, LOC100131257,
DYTN, VWDE, SPMIP7, SEPTIN7, DDC, RADIL, PAPOLB, MIR4656, AP5Z1, MIOS, ITGB8, DIAPH3, HIBADH, CYP4F12, SCIN, TNRC18, ZPBP, MIR4474, GLCCI1, MEOX2, CHST12, TTYH3, MMD2, LRRC72, MIR491,
GNA12, FOXK1, LOC100130849, ELFN1, SNX13, MRM2, NUDT1, RAPGEF5, INTS1, PSMG3, PSMG3-AS1, TFAMP1, MAFK, TMEM184A, IKZF1, UNCX, COBL, ICA1, TSPAN13, MIR4655, SNX8, PHF14, HECW1, JAZF1, MICALL2,
OR51A2, ZNF890P, CRPPA-AS1, BZW2, ZFAND2A, SPMIP4, MIR339, CYP2W1, GRB10, ETV1, ZNF479, IQCE, LOC442497, FOXL3-OT1, ZNF815P, NPSR1, COX19, PDGFA, FLJ44511, COL28A1, STK17A, CARD11, GPR146, PRKAR1B, DNAAF5,
OR51A4, STEAP1B, CREB5, DNAH11, LOC100505718, FAM20C, GET4, SUN1, ADAP1, AMPH, LOC642361, SUGCT, GPER1, UMAD1, HDAC9, EIF3B, NXPH1, ABCB5, CRPPA, HACD4, PSD3, NPSR1-AS1, DGKB, CHN2, ELAVL2,
IFNB1, IFNA21, IFNW1, CYBB, HLA-DRB6, LCE1C, PDE1C, MIR4473, ELMO1, GLI3, MAD1L1
